Organism: Canis lupus familiaris
Source: Gene Ontology annotations
Aspect: biological process
Evidence codes: IEA electronic annotation

Genes annotated directly (2):
- CEP295 (centrosomal protein 295): involved in, IEA
- ROCK2 (Rho associated coiled-coil containing protein kinase 2): involved in, IEA

GO term: positive regulation of centrosome duplication
Any process that increases the frequency, rate or extent of centrosome duplication. Centrosome duplication is the replication of a centrosome, a structure comprised of a pair of centrioles and peri-centriolar material from which a microtubule spindle apparatus is organized.
Identifier: GO:0010825
Parent terms: is a regulation of centrosome duplication; is a positive regulation of cell cycle process
Regulates: positively regulates centrosome duplication
